Organism: Mus musculus
Source: Alliance of Genome Resources disease annotations
Evidence codes: IEA electronic annotation; TAS traceable author statement

Associated genes (4):
- App (amyloid beta precursor protein): implicated via orthology, IEA based on APP (Hsa)
- Ar (androgen receptor): implicated, TAS (Tg(ACTA1-Ar)141Kyjo) PMID:17984063 | implicated via orthology, IEA based on AR (Hsa), Ar (Rno)
- Gdnf (glial cell line derived neurotrophic factor): marker via orthology, IEA based on GDNF (Hsa)
- Psmb1 (proteasome (prosome, macropain) subunit, beta type 1): implicated via orthology, IEA based on Prosβ6 (Dme)

Disease: Kennedy's disease
A spinal muscular dystrophy that has material basis in an X-linked recessive expansion of CAG triplet repeats (glutamine) in exon 1 of AR gene encoding the androgen receptor.
Identifier: DOID:0060161
Synonyms: KD; Kennedy disease; Kennedys disease; Kennedy spinal and bulbar muscular atrophy; Kennedy Syndrome; SBMA
Parent terms: is a X-linked recessive disease; is a spinal muscular atrophy; is a Nervous System Heredodegenerative Disorders
